Gene set: HS683 CENTRAL NERVOUS SYSTEM
Species: Homo sapiens
Database: Enrichr library Cancer Cell Line Encyclopedia
Set type: genes highly expressed in a cancer cell line relative to other lines
Resource: https://portals.broadinstitute.org/ccle/home

Genes (40):
- ADAMTS19 (ADAM metallopeptidase with thrombospondin type 1 motif 19)
- ANKRD35 (ankyrin repeat domain 35)
- C1orf94 (chromosome 1 open reading frame 94)
- CCDC102B (coiled-coil domain containing 102B)
- CCN4 (cellular communication network factor 4)
- CH25H (cholesterol 25-hydroxylase)
- COLEC12 (collectin subfamily member 12)
- CROT (carnitine O-octanoyltransferase)
- CSMD2 (CUB and Sushi multiple domains 2)
- CTSK (cathepsin K)
- DIRC3 (disrupted in renal carcinoma 3)
- DMRTA2 (DMRT like family A2)
- DRD1 (dopamine receptor D1)
- ELSPBP1 (epididymal sperm binding protein 1)
- FOXF1 (forkhead box F1)
- GABRA2 (gamma-aminobutyric acid type A receptor subunit alpha2)
- GABRB1 (gamma-aminobutyric acid type A receptor subunit beta1)
- HTR1F (5-hydroxytryptamine receptor 1F)
- IFITM10 (interferon induced transmembrane protein 10)
- IFNA16 (interferon alpha 16)
- LHX8 (LIM homeobox 8)
- LINC01551 (long independently transcribed non-coding RNA 1551)
- LOC541472
- LRRC17 (leucine rich repeat containing 17)
- MFAP4 (microfibril associated protein 4)
- MMP3 (matrix metallopeptidase 3)
- NDP (norrin cystine knot growth factor NDP)
- NLGN4Y (neuroligin 4 Y-linked)
- NPAS3 (neuronal PAS domain protein 3)
- NPTX1 (neuronal pentraxin 1)
- PCDHB7 (protocadherin beta 7)
- PDE5A (phosphodiesterase 5A)
- PTGFR (prostaglandin F receptor)
- SAMD11 (sterile alpha motif domain containing 11)
- SLC14A1 (solute carrier family 14 member 1 (Kidd blood group))
- SPATA9 (spermatogenesis associated 9)
- TMEFF2 (transmembrane protein with EGF like and two follistatin like domains 2)
- TRPA1 (transient receptor potential cation channel subfamily A member 1)
- TSLP (thymic stromal lymphopoietin)
- VCAM1 (vascular cell adhesion molecule 1)
